GO term: corpus callosum morphogenesis
Species: Bos taurus
Database: Gene Ontology annotations
Description: The process in which the anatomical structures of the corpus callosum are generated and organized. The corpus callosum is a thick bundle of nerve fibers comprising a commissural plate connecting the two cerebral hemispheres. It consists of contralateral axon projections that provides communications between the right and left cerebral hemispheres.
Identifier: GO:0021540
Parent terms: is a central nervous system projection neuron axonogenesis; part of corpus callosum development
Aspect: biological process
Evidence codes: IEA electronic annotation

Genes annotated directly (2):
- PAFAH1B1 (platelet activating factor acetylhydrolase 1b regulatory subunit 1): involved in, IEA
- C5H12orf57 (chromosome 5 C12orf57 homolog): involved in, IEA
